GO term: behavioral response to ethanol
Species: Xenopus tropicalis
Database: Gene Ontology annotations
Description: Any process that results in a change in the behavior of an organism as a result of an ethanol stimulus.
Identifier: GO:0048149
Synonyms: behavioural response to ethanol
Parent terms: is a adult behavior; part of response to ethanol
Aspect: biological process
Evidence codes: IBA biological aspect of ancestor

Genes annotated directly (1):
- dbh (dopamine beta-hydroxylase (dopamine beta-monooxygenase)): involved in, IBA
